microRNA set: mir-3155
Species: Homo sapiens
Database: miEAA, miRBase Family precursor

microRNAs (2):
hsa-mir-3155a, hsa-mir-3155b
